Organism: Homo sapiens
Source: Harmonizome dataset GO Cellular Component Annotations
Set type: cellular component
Association: gene-cellular component associations from curated gene annotations
Measurement: association by literature curation

Genes (15):
- ATP5F1A (ATP synthase F1 subunit alpha)
- ATP5F1C (ATP synthase F1 subunit gamma)
- ATP6V1A (ATPase H+ transporting V1 subunit A)
- ATP6V1B1 (ATPase H+ transporting V1 subunit B1)
- ATP6V1C2 (ATPase H+ transporting V1 subunit C2)
- ATP6AP1 (ATPase H+ transporting accessory protein 1)
- ATP6V1F (ATPase H+ transporting V1 subunit F)
- ATP5F1D (ATP synthase F1 subunit delta)
- ATP6V1E1 (ATPase H+ transporting V1 subunit E1)
- ATP6V1B2 (ATPase H+ transporting V1 subunit B2)
- ATP6V1E2 (ATPase H+ transporting V1 subunit E2)
- ATP6V1C1 (ATPase H+ transporting V1 subunit C1)
- ATP5F1E (ATP synthase F1 subunit epsilon)
- ATP6AP1L (ATPase H+ transporting accessory protein 1 like (pseudogene))
- ATP6V1H (ATPase H+ transporting V1 subunit H)

Set: proton-transporting two-sector atpase complex, catalytic domain
A protein complex that forms part of a proton-transporting two-sector ATPase complex and catalyzes ATP hydrolysis or synthesis. The catalytic domain (F1, V1, or A1) comprises a hexameric catalytic core and a central stalk, and is peripherally associated with the membrane when the two-sector ATPase is assembled. (Gene Ontology, GO_0033178)
Link: http://amigo.geneontology.org/amigo/term/GO:0033178
